ZNF787 (zinc finger protein 787)
Homo sapiens, ChEA3 tissue library, heart

Content: genes co-expressed with the factor in samples of this tissue

Co-expressed genes (300):
MRPS34, MRPS26, MRPL28, NELFB, CDC34, MBD3, LAGE3, SLX9, SSNA1, MPND, REXO1, TIMM17B, CLPP, GTPBP6, METTL26, HSPBP1, TRABD, RBM42, MAP2K2, ZNF511, NR2F6, TSSC4, AURKAIP1, SGTA, DOHH,
ISOC2, PWWP2B, SLC39A3, FBXL15, THAP4, EGLN2, NOSIP, ANTKMT, DYNC2I2, CHMP1A, MCRIP1, DGCR6L, SIVA1, INTS15, SART1, ZNF768, PUF60, PMPCA, MRPL12, MIIP, ATG4D, CIAO2B, PPP1CA, TELO2, UBALD1,
NOC2L, VPS28, CTU2, TRIR, RPS19BP1, EMC6, EIF3G, AIP, DRAP1, BANF1, SCAND1, DUS1L, POLD2, PPP1R37, MRPS18A, LAMTOR1, TPRN, PIN1, ZNF358, FKBP8, ZFTRAF1, FIZ1, UCK1, SF3B5, GIT1,
LRP3, SAMD1, POLRMT, HSD17B10, TMEM160, MTFP1, INTS11, ARF5, R3HDM4, NFKBIL1, MRPL38, COMTD1, MZT2B, LYPLA2, GET4, PTPA, PFDN6, BOP1, NT5C, STRN4, SURF2, ADRM1, RPUSD1, CTBP1, SELENOO,
RANGRF, URM1, ZNF219, CD320, PTDSS2, USF2, HRAS, TBL3, MED25, C19orf53, PSMB6, NHP2, AGAP3, ERCC1, HDHD5, PRX, SIRT6, DUS3L, DHPS, GADD45GIP1, PAXX, MRPL43, ZC3H3, MRPS24, SIGIRR,
BAK1, CCDC106, IFRD2, THAP11, IRF2BP1, FBRSL1, PREB, MAP2K7, ZNF865, ABHD17A, CD2BP2, POLR2I, OXLD1, SRF, WDR83OS, XAB2, CHLSN, RPL35, DCTPP1, ARMC6, POP7, LRRC14, SSU72, FASTK, ABHD8,
MAF1, CUEDC2, SHARPIN, NME3, PHETA1, FAM3A, SMG5, SCAF1, NUDT16L1, SPSB3, GSK3A, SLC33A2, PEX16, ZBTB42, ATP5MC2, BAP1, CDIP1, MRPS12, PAM16, TUSC2, WRAP73, FAM89B, PHF1, DDT, R3HCC1,
REX1BD, PTGES2, RPP25L, PIM3, SHC2, BABAM1, ACD, STX10, NUDC, CIAO3, SDHAF1, COQ8B, MLST8, RP5-1187M17.10, CCDC124, TUBB4B, PRKAR1B, VPS4A, MCAT, FLOT1, COASY, ECI1, PFDN2, RGL2, LSM10,
ATAD3A, GPS1, ZNF444, MCRS1, ARRDC1, WDR18, RABEP2, ZNF579, DNPH1, MPG, PDXP, GPSM1, TNIP2, ERI3, BCAR1, MIGA2, PSMC3, COMMD7, SLC66A2, SCRIB, PNKP, HSF1, NDUFB11, RAB40C, PMF1,
SAC3D1, TEAD2, TBCB, FPGS, TMEM203, SMYD5, ADAT3, DCAF15, MZT2A, FO538757.1, ATP5F1D, TP53I13, RAB11B, TMED1, BACC1, RNF5, RPL8, SARS2, PCBP4, GNB2, TRMT61A, YJU2, THOP1, HACL2, NDUFA11,
POR, DRG2, AL513523.1, AL513523.2, DMAC2, HMBS, PGAP3, LRFN4, SNRNP25, RABL6, TMEM201, KPTN, SSBP4, HEXD, COA4, DNPEP, HIGD2A, CDK9, UBL7, REPIN1, KCTD2, MTCH1, CNPY3, CTDSP1, ACTR1B,
MRPL54, DNAJB2, SNAPC2, DUSP23, RNF208, TMEM205, EEFSEC, LRRC47, TRAF2, DPP7, SLC39A1, TAF6, NDUFA13, C8orf82, DDX28, TUFM, UQCC4, GPX1, ARL8A, MCRIP2, PKN3, BAG6, KLHDC8B, ASPSCR1, XKR8
